microRNA set: RP11-362F19.1
Species: Homo sapiens
Database: miEAA, NPInter mature

microRNAs (3):
hsa-miR-18a-3p, hsa-miR-18b-5p, hsa-miR-4735-5p
